# sperm midpiece (GO:0097225)

Organism: Mus musculus
Source: miEAA, GO Annotations indirect mature

microRNAs (54):
mmu-miR-106a-5p, mmu-miR-10a-5p, mmu-miR-1187, mmu-miR-124-3p, mmu-miR-139-5p, mmu-miR-146a-5p, mmu-miR-17-5p, mmu-miR-190a-5p, mmu-miR-1946b, mmu-miR-1a-3p, mmu-miR-20a-5p, mmu-miR-223-3p, mmu-miR-26a-5p, mmu-miR-297b-3p, mmu-miR-3059-5p, mmu-miR-3062-5p, mmu-miR-329-3p, mmu-miR-342-3p, mmu-miR-344d-3p, mmu-miR-344e-3p, mmu-miR-3470a, mmu-miR-362-3p, mmu-miR-362-5p, mmu-miR-377-3p, mmu-miR-410-3p,
mmu-miR-411-5p, mmu-miR-425-5p, mmu-miR-466a-3p, mmu-miR-466a-5p, mmu-miR-466d-3p, mmu-miR-466d-5p, mmu-miR-466e-3p, mmu-miR-466e-5p, mmu-miR-466f-3p, mmu-miR-466h-5p, mmu-miR-466i-3p, mmu-miR-466i-5p, mmu-miR-466j, mmu-miR-466k, mmu-miR-466l-5p, mmu-miR-466m-5p, mmu-miR-466n-3p, mmu-miR-466n-5p, mmu-miR-466p-5p, mmu-miR-466q, mmu-miR-467f, mmu-miR-467g, mmu-miR-669c-3p, mmu-miR-669f-3p, mmu-miR-669m-3p,
mmu-miR-669m-5p, mmu-miR-6955-3p, mmu-miR-8111, mmu-miR-93-5p
